# translation elongation factor activity

Organism: Drosophila melanogaster
Source: Gene Ontology annotations
Aspect: molecular function
Evidence codes: IBA biological aspect of ancestor; IDA direct assay; IEA electronic annotation; IMP mutant phenotype; ISS sequence or structural similarity

Functions in chain elongation during polypeptide synthesis at the ribosome.

Genes annotated directly (14):
- eEF1alpha2 (eukaryotic translation elongation factor 1 alpha 2): enables, IEA; IBA; ISS PMID:10908586
- eEF1gamma (eukaryotic translation elongation factor 1 gamma): enables, IEA; ISS PMID:10908586
- eEF1alpha1 (eukaryotic translation elongation factor 1 alpha 1): enables, IEA; IBA
- CG4849 (uncharacterized protein): enables, ISS PMID:10908586
- eEF5 (eukaryotic translation elongation factor 5): enables, IMP PMID:19546244; IEA; ISS; IBA
- mEFTu1 (mitochondrial translation elongation factor Tu 1): enables, IEA; ISS; IBA
- eEF2 (eukaryotic translation elongation factor 2): enables, IBA; ISS PMID:10908586
- mEFTu2 (mitochondrial translation elongation factor Tu 2): enables, ISS; IBA
- eEF1delta (eukaryotic translation elongation factor 1 delta): enables, IEA; ISS PMID:10908586
- eEF1beta (eukaryotic translation elongation factor 1 beta): enables, IEA; ISS PMID:10908586
- mEFTs (mitochondrial translation elongation factor Ts): enables, IEA; IBA
- eEFSec (eukaryotic translation elongation factor, selenocysteine-specific): enables, IBA
- Dgp-1 (Dgp-1): enables, IBA
- mEFG1 (mitochondrial translation elongation factor G 1): enables, IEA; ISS; IBA

Complexes and other annotated entities (1):
- DSIF transcription elongation complex: enables, IDA PMID:20504953

Identifier: GO:0003746
Parent terms: is a translation factor activity
